Organism: Homo sapiens
Source: miEAA, NPInter mature

microRNAs (37):
hsa-miR-659-3p hsa-miR-30c-2-3p hsa-miR-4314 hsa-miR-25-3p hsa-miR-3192-5p hsa-miR-590-3p hsa-miR-1263 hsa-miR-4309 hsa-miR-513b-5p hsa-miR-369-3p hsa-miR-522-3p hsa-miR-7-2-3p hsa-miR-633 hsa-miR-942-5p hsa-miR-1272 hsa-miR-183-3p hsa-miR-493-3p hsa-miR-30c-1-3p hsa-miR-423-3p hsa-miR-221-3p hsa-miR-224-3p hsa-miR-150-3p hsa-miR-191-3p hsa-miR-1909-3p hsa-miR-4261
hsa-miR-3065-3p hsa-miR-376c-3p hsa-miR-3176 hsa-miR-7-1-3p hsa-miR-3198 hsa-miR-1470 hsa-miR-624-3p hsa-miR-655-3p hsa-miR-4294 hsa-miR-326 hsa-miR-3184-5p hsa-miR-330-3p

microRNA set: SETD1B
